ductus arteriosus closure (GO:0097070)
Mus musculus, miEAA, GO Annotations indirect mature

microRNAs (14):
mmu-miR-1a-3p, mmu-miR-3101-5p, mmu-miR-340-5p, mmu-miR-344b-3p, mmu-miR-381-3p, mmu-miR-465a-5p, mmu-miR-465b-5p, mmu-miR-465c-5p, mmu-miR-466d-5p, mmu-miR-466i-5p, mmu-miR-466k, mmu-miR-466l-5p, mmu-miR-539-3p, mmu-miR-669f-3p
